PREDNICARBATE
Homo sapiens, DSigDB

Evidence: approved drug, PubChem bioassay activity

Targets (4):
- NFE2L2 (NFE2 like bZIP transcription factor 2): Potency 0.058 uM
- NR3C1 (nuclear receptor subfamily 3 group C member 1): Ratio Potency (uM) 0.0256454 uM; Potency 0.0288 uM
- AR (androgen receptor): Potency 0.0507 uM; Ratio Potency (uM) 0.0909931 uM; Ratio Potency (uM) 1.88658 uM; Potency 2.0371 uM
- CFTR (CF transmembrane conductance regulator)
